# abnormal pancreas morphology

Organism: Xenopus tropicalis
Source: Xenbase phenotype annotations

Any unspecified morphological anomaly of the pancreas, such as, for example, abnormal shape or colour.

Genes whose perturbation gives this phenotype (1):
- ptf1a (pancreas associated transcription factor 1a): CRISPR PMID:24401372

Identifier: XPO:0102240
Synonyms: abnormal morphology of pancreas
